Organism: Homo sapiens
Source: Harmonizome dataset COMPARTMENTS Text-mining Protein Localization Evidence Scores
Set type: cellular component
Association: protein-cellular component associations from automated text-mining of biomedical literature
Measurement: association by text-mining

Genes (11):
NAA15, NAA10, NAA16, NAA50, PCNP, NAA25, DNMT1, HTT, TSC2, PLK1, MYLK

Set: nata complex
A conserved complex that catalyzes the transfer of an acetyl group to an N-terminal Ser, Ala, Gly, or Thr residue of a protein acceptor molecule. In Saccharomyces the complex includes Nat1p and Ard1p, and may contain additional proteins. (Gene Ontology, GO_0031415)
